Organism: Mus musculus
Source: Alliance of Genome Resources disease annotations
Evidence codes: IEA electronic annotation

Associated genes (1):
- Ndufaf8 (NADH:ubiquinone oxidoreductase complex assembly factor 8): implicated via orthology, IEA based on NDUFAF8 (Hsa)

Disease: nuclear type mitochondrial complex I deficiency 34
A nuclear type mitochondrial complex I deficiency that has material basis in homozygous or compound heterozygous mutation in the NDUFAF8 gene on chromosome 17q25.3.
Identifier: DOID:0112091
Synonyms: MC1DN34
Parent terms: is a autosomal recessive disease; is a nuclear type mitochondrial complex I deficiency
